Gene-disease associations from all sources, text mining included, DisGeNET
Organism: Homo sapiens

Disorder of phenylalanine metabolism: PAH
Disorder of psychological development: TOP1, SEMA4B, CNTNAP2, NOSIP, LRP2BP
Disorder of pulmonary circulation: KCNK3
Disorder of skull: EGFR, PDGFRA
Disorder of small intestine: NOD2, KIF3A
Disorder of smooth muscle: ACTB, ACTG2
Disorder of sulfur-bearing amino acid metabolism: GNMT
Disorder of the genitourinary system: GCLC, SFRP1, UGCG, DICER1, WT1-AS
Disorder of vitamin B12: MMACHC, MMAA
Disorders of Excessive Somnolence: HCRT, HLA-DRB5
Disorders of both mitral and tricuspid valves: RAF1
Disorganization of the anterior cerebellar vermis: OPHN1
Displacement of the external urethral meatus: SRD5A2
Disproportionate prominence of the femoral medial condyle: LMX1B
Disproportionate shortening of the tibia: NEK1
Disruptive mood dysregulation disorder: DBT
Dissection of carotid artery: LDLR, APOE, CAD
Dissection of iliac artery: COL3A1
Dissection of renal artery: CRP
Dissection, Blood Vessel: AGT, COL1A1, SMAD3, TGFBR1, TGFBR2
Disseminated BCG: IL12RB1, IFNG, IFNGR1, RAG2
Disseminated Bacillus Calmette-Guerin infection: IL12RB1, IFNGR1, IFNAR2, IFNGR2, JAK3
Disseminated Fusariosis: SMUG1
Disseminated Juvenile Xanthogranuloma: MAPK1
Disseminated Mycobacterium kansasii infection: CD1A, CD68, S100A1, S100B
Disseminated carcinoma: TP53
Disseminated coccidioidomycosis: IFNG, GPT, STAT1
Disseminated cryptococcosis: CD40LG, CSF2
Disseminated cryptosporidium infection: MBL2
Disseminated due to other mycobacteria: IFNA1, IFNA13, STAT1
Disseminated infection caused by Neisseria gonorrhoeae: C5
Disseminated mycobacteriosis: PER2
Disseminated mycobacterium avium complex infection: HLA-DRB1, RBM45, IFNG
Disseminated nocardiosis: SMUG1
Disseminated phaeohyphomycosis: CARD9
Disseminated squamous cell carcinoma: IFNGR2
Disseminated viral infection: IRF3, IRF7
Dissociated Nystagmus: RPGRIP1
Dissociation: SLC6A4
Dissociative Identity Disorder: MYC, DISC1
